Gene set: nonsmall
Species: Homo sapiens
Database: Harmonizome dataset GeneRIF Biological Term Annotations
Set type: biological term
Association: gene-biological term associations from literature-supported statements describing functions of genes
Measurement: association by literature curation

Genes (832):
BAK1, H3-4, S100A8, CCL21, PROX1, IL4, GABRB2, SHH, SKP2, NEWENTRY, CTNNB1, TIMM50, SYCP3, FANCA, KLK1, DCN, RASGRF2, P2RX7, LEP, MIR145, DPYD, SDC1, KRAS, NOTCH1, DPPA2,
ILK, IL1B, ID1, PSAT1, HNRNPA1, SUZ12, HSPA2, TGM2, MIR34B, ABCB1, CSF3, CASS4, PLAAT3, MKI67, MMP2, VEGFB, TMSB10, CCNA2, CYP19A1, TUBA1A, PTEN, SMARCA4, A1BG, ALCAM, ITGA9,
TGFB1, HDAC6, PML, FUT3, DKK1, FHIT, ADRB1, CCL8, CHFR, WNT1, CDH1, NT5C2, PDIA4, NDUFA13, SSX4, PTK2, RRM1, RUNX2, LAPTM4B, BIRC7, KIT, PLK1, EGLN2, RBP2, MIR200C,
RECK, HLA-G, LPL, F3, PRL, CHRNA5, MIR574, DLC1, COTL1, CYP1A1, TRPV5, EPB41L3, TRIM33, ANXA2, BPIFA1, CHRNA7, PKM, TOP2A, SERPINA1, MIR99A, CD40LG, PORCN, SYP, PIM1, SFRP1,
MCAM, CRIPTO, AMFR, PDCD6IP, EGR1, CTNND2, NFATC4, DAPK1, MIR186, ESR1, IL17A, MIR101-1, CD163, CDKN2A, FADD, LIG4, KISS1R, PTGS1, EFNB3, PTPN11, MMP7, APIP, PPARG, FGFR1, EGF,
S100A9, GSS, SIRT3, USP8, EPB41, MIR361, LAMA5, CYP2E1, USF2, ARMC8, DSP, LOX, ANGPT2, DIABLO, GSTM1, RAC1, MAP2K1, BPTF, XRCC3, ALDH1A3, BECN1, PCNA, RAN, MALAT1, COL18A1,
MIR210, KRT8, MIR449A, FAS, AURKA, ARID2, ERBB2, TBXAS1, CBLB, HHAT, MST1R, ADAM9, MAPK8, TBX2, PCLAF, CELF1, PTGER4, NGF, F11R, ITGB3, CASP8, PIN1, CXCL12, STIM1, MAGEA1,
API5, MIR152, CIP2A, FZD8, TNFSF13, SIRT1, APC, EGLN1, BCRP1, MIR195, EGLN3, FUT6, NTRK2, TRIM31, TIMP1, ALK, PTGS2, IGF1, CENPH, RPS3, EDN1, BRF2, MIR1254-1, ENO2, KLKB1,
FBXW7, MAPK9, DDR1, DNMT3B, NGB, CCNB1, SOX1, KEAP1, PTPN6, CHRM3, RHEB, HMGB3, NCOR1, MME, ICAM3, AGER, TNFRSF11A, SRC, TGFBR3, CXCR3, IL7, HOXB7, MIR181B1, TNC, TP63,
STOM, GRP, MIR93, PLAU, MDM2, IL6, SOX2, MUC16, MIR503, CHRNA3, MIF, ADIPOQ, PTGER1, ESM1, CD200, SAXO1, CCND2, RHOB, SLC28A1, HGF, PTTG1, IGF2, VEGFA, COL4A3, GALNT14,
ARTN, NOS2, BSG, POSTN, TIMP3, CRMP1, FGFR3, RB1, MDK, KRT5, MIR328, NUAK1, DLEC1, CHEK2, DCT, MAGEA4, WNT7A, TIMP2, PTCH1, NRF1, TUBB3, MCM2, ERBB3, BMP4, CD151,
MET, CTSL, TERC, KIF5B, FOXC1, PDIA6, DNMT3A, UCHL1, MMP12, PROM1, CTNND1, DVL2, CHRNA9, SLC2A1, DDR2, BATF2, PDCD4, PRKCE, IFNG, MIR3940, CDC25B, MAPK3, FLT4, PPP1R13B, NCAM1,
HRAS, CD44, ESR2, DCK, MT3, TP53, STAT6, TERT, PIK3CA, TNF, MIR132, PRKCD, RARB, TK1, MIR625, MUC1, MIR15A, BRMS1, CDKN1B, PON1, TREM1, ADAM8, MMP9, VDR, CD4,
CEBPB, NES, LYVE1, CD82, CNR2, FAAH, ELF1, NANOG, CDH13, GPC5, RXRG, MIR30C1, EIF3E, FSCN1, MIR34A, AXL, LDHA, MIR24-1, MT1G, CD40, LEPR, MZB1, IGFBP3, SPARC, MIRLET7C,
ABCC2, PRDX1, CFH, EPAS1, CDX2, PJA2, COL23A1, PARP1, SLC67A1, ROCK1, KISS1, S100A11, PRKCI, PDGFRA, GJA1, EML4, CXCR4, MICA, SGK1, KIFC1, TRPV6, POU2F1, NREP, ACHE, MTOR,
TIGAR, S100P, VWF, ITGB6, MCL1, WNT2, IKBKB, CDK5R1, ABCG2, HDGF, GNAS, PDSS2, ICAM1, NFKB2, KPNB1, MTHFR, EIF6, OGG1, HSD17B1, TMPRSS4, KDR, YAP1, SFN, EPHX1, CD74,
PRKDC, FOXP1, MIR196A2, LOXL1, MT1F, NCOA3, ADAM28, CR1, RELA, TUBB, BIRC5, SERPIND1, HIF1A, PTGER2, PPARGC1A, MYC, MIR142, TNFRSF10B, IGKC, TMSB15A, XAGE1B, IL7R, MIR21, MIR155, GABRA3,
TOP1, FGA, LIN28B, SERBP1, KAT8, MTAP, HYAL2, CTSB, NME1, AURKB, RBM5, GATA2, MIR199A1, TNFSF11, EPOR, CIMIP1, IGF2BP3, NQO1, CCND1, MMP10, BTG1, SLC29A1, RASSF3, FER, VASH1,
SOX18, MIR499A, IL1A, TJP1, IGF2R, NPRL2, APOE, FASN, EPHB4, BRK1, NKX2-1, NOB1, STMN1, TRIM28, COMT, CXCL8, PLAUR, CAV1, FZD9, THBS1, SLC31A1, MIR130A, FASLG, ABCC1, UACA,
CREB1, ING2, PARK7, OLIG1, KLF4, NR3C1, GLDC, EMX2, MMP1, LRG1, TNFSF10, MIR495, KIF11, MGAT5, IL10, DDIT3, ANGPT1, NAT2, MIR378A, E2F1, BAX, CRABP1, HMOX1, CD3G, STK11,
KRT19, APLN, ABCC10, ING1, MIR9-2, RSF1, MIR29C, CSF2, RXRB, NEDD4L, LGALS3BP, CRP, LATS2, BCL2, CYP3A5, ROS1, CDK5, RAF1, PEBP4, PCDH10, MIR30A, RCHY1, ABL1, S100A4, CFL1,
GSTP1, EREG, APEX1, SSX2, FOXM1, AKT1, EZH2, RUNX3, CEACAM5, CA9, CD276, TRAF2, MAPK1, EFEMP1, TNFAIP8, ATOX1, KAT2A, ZBTB7A, CBL, XDH, CTLA4, CFI, TFAP2A, MMP26, TFPI2,
PRKN, NUPR1, MIR502, PHB1, GSN, SPP1, TPX2, POU5F1, DUSP6, ITGB1, MT2A, SATB1, PRKAA1, DVL3, MBL2, CASP10, DVL1, CCR7, USF1, DYRK2, FLT1, TNFRSF12A, ATP7A, PHLPP2, TNFRSF10C,
EEF2, MIR451A, TERF1, EGFL7, GALNT3, FOXP3, ARRB1, SMARCA2, CAMK2G, CD274, MIR212, CASP7, NAPSA, PRDM14, UGT1A1, PAX8, JUN, STAT1, ACP5, CASP9, BRCA1, SPRY4, SNAP47, UBE2C, ITGA5,
HDAC1, KRT18, C4BPA, NFKBIA, HYAL1, TP73, FXYD5, EPHA2, CCR1, HSP90AA1, IGF1R, CADM1, CLPTM1L, MTA1, CCND3, RXRA, ERCC5, GSTA2, CBX3, MIR149, SLC7A5, CACNA2D2, CLDN1, HNRNPA3P1, BMP1,
MAPK7, TGFBR2, CYGB, HOTAIR, NDRG1, TXNDC5, FLOT1, AREG, C5, ARG1, TLR5, MERTK, MAPK14, SP1, SNAI1, ADAM10, SOX4, ADAM17, HSPB1, PPARD, BCAR1, MIR31, MTA3, ATF4, HSPA5,
MAGEA3, CD24, CDH2, SRSF1, WWTR1, BCL2L1, TTF1, VCP, BCL11A, MIR182, L1CAM, HMGB1, PDGFB, MIR497, S100A2, ID2, MSH2, SELP, MGA, CXCR2, SH2B1, DBI, NFKB1, ACE2, DKK3,
RING1, CRABP2, PTK6, OLIG2, CSNK2A1, MIRLET7A1, IL10RA, CMPK1, ZEB1, MB, MIR374A, KMT5A, YWHAG, ALDH1A1, ERCC1, HOXA5, MIR221, EIF2AK2, RGS5, BAG3, CAPG, MIR126, SCGB3A1, KDM1A, PEBP1,
CTAG1B, MCM7, NEK2, DUSP1, ITGAV, IDH1, MIR27B, PTGES, NFE2L2, XIAP, ZBTB16, BAG1, EIF2S1, JAK2, SAT1, IL22, CTNNBIP1, RRM2, MIR150, GATA4, FOXC2, BMI1, TUG1, STAT3, PDCD6,
BAD, PBX2, MIR367, ELAVL1, CTTN, PSMA1, PYGO2, PDCD1, MMP14, HMGA2, TYMS, CHGA, BDNF, SIRT2, DIXDC1, IL1RN, MIR205, TGFA, KLK8, BNIP3, PIGR, EHD1, SSX3, CKAP5, EPO,
LYPD3, TIMP4, AKR1C1, FOXO1, DLK1, PSCA, TP53AIP1, XPC, MAP1LC3B, IL23A, NBN, MIR193B, ASPH, TGFBR1, PRKCA, PLA2G4A, DERL1, LGALS3, XRCC1, CASP3, ADAMTS1, CDA, BARD1, CHRNA4, MLH1,
ATP7B, MTDH, CTDSPL, MVP, PTK2B, PITX1, GCAT, EIF3J, MIR92B, DISP1, MIR146A, MGMT, STYK1, ERCC2, MCM4, MIR429, BCL2L11, TNFRSF11B, GLI1, LCN2, VEGFC, HNRNPA2B1, CCNE1, PIAS3, TLR4,
TKTL1, DLX4, RHOC, MIR375, PIK3R1, MIR222, RHOA, PPP1R13L, FGF2, SEC62, MAP3K14, SLC19A1, MIR19B1, H4C16, SRI, GPRC5A, GHRL, NF2, BRAF, ADIPOR1, RAP1GDS1, MIR22, RET, INPPL1, EGFR,
BMP2, CLU, RASSF1, CAVIN1, RIN1, CCAT2, S100A6
